Gene-disease associations from all sources, text mining included, DisGeNET
Organism: Homo sapiens

Nablus mask-like facial syndrome: HTC2, FAM92A
Nadh-Cytochrome B5 Reductase Deficiency, Type I: CYB5R3
Nadh-Cytochrome B5 Reductase Deficiency, Type Ii: CYB5R3
Naegeli syndrome: KRT14
Nail Loss: HLA-C
Nail and tooth abnormalities, marginal palmoplantar keratoderma, oral hyperpigmentation syndrome: GRHL2
Nail bed telangiectasia: ACVRL1, ENG
Najjar syndrome: LMNA
Nakajo syndrome: PSMB8, PSMB9, IL1A, IL1B
Nakamura Osame syndrome: SPG11
Namaqualand hip dysplasia: COL2A1, TYROBP
Nanophthalmia: MFRP, GDF6, PRSS56
Narcolepsy 1: HCRT, EIF3G, PPAN, PPAN-P2RY11
Narcolepsy without cataplexy: HCRT, HLA-DQB1, REM1
Narcosis: TRH
Narrow angle: RUNX1T1, CDR1, AKR1C4
Narrow femoral neck: COL2A1, KIF22
Narrow maxilla: ABL1, COL5A1, ERLIN2
Narrow nail: ZMPSTE24, WNT10A
Narrow nasal base: FIG4, VAC14
Narrow nostrils: ATP6V1E1, KCNJ6, ESCO2
Narrowing of intervertebral disc space: COL2A1, LTBP3, CHST3, EHMT1
Narrowing of medullary canal: TGFB1
Nasal Chondromesenchymal Hamartoma: DICER1
Nasal Flaring: CDC42, PDHA1, USP9X, SIN3A, SMOC1
Nasal cavity carcinoma: SMUG1
Nasal congestion (finding): IL17A, IL22
Nasal discomfort: AVP, CENPJ
Nasal infection: ANPEP, ITGB4
Nasal mucosa telangiectasia: ACVRL1, ENG
Nasal vestibulitis: VEGFA
Nasodigitoacoustic syndrome: GPC4, GPC6
Nasopalpebral lipoma coloboma syndrome: ZDBF2
Nasopharyngeal Differentiated Carcinoma: YBX1
Nasopharyngeal Diseases: GRIN2A, LRRC4
Nasopharyngeal cancer stage IV: ALB
Native valve endocarditis: SMUG1, DCR, FN1, MIP
Natural Killer Cell Deficiency, Familial Isolated: MCM4
Natural killer cell enteropathy: AXL, JAK3
Nausea in pregnancy: HTR3C
